Organism: Mus musculus
Source: Alliance of Genome Resources curated wild-type expression
Aspect: anatomical structure

Genes expressed here (3):
- Acta2 (actin alpha 2, smooth muscle, aorta): (TS28, immunohistochemistry) PMID:22354871
- Lyve1 (lymphatic vessel endothelial hyaluronan receptor 1): (TS28, immunohistochemistry) PMID:21181199; (TS26, immunohistochemistry) PMID:21181199
- Cdh11 (cadherin 11): (TS28, RNA in situ)

Structure: arcuate vein
Identifier: EMAPA:28221
Parent terms: part of renal cortical venous system; part of renal vasculature; part of renal venous system; part of renal large blood vessel
